Organism: Homo sapiens
Source: Harmonizome dataset PFOCR Pathway Figure Associations 2024
Set type: pathway
Association: protein-pathway associations extracted from figures in published literature
Measurement: association by literature curation

Genes (13):
- FAS (Fas cell surface death receptor)
- MYC (MYC proto-oncogene, bHLH transcription factor)
- IRAK1 (interleukin 1 receptor associated kinase 1)
- CD79A (CD79a molecule)
- BCL2 (BCL2 apoptosis regulator)
- MTOR (mechanistic target of rapamycin kinase)
- BTK (Bruton tyrosine kinase)
- CD79B (CD79b molecule)
- IRAK4 (interleukin 1 receptor associated kinase 4)
- BCR (BCR activator of RhoGEF and GTPase)
- PTEN (phosphatase and tensin homolog)
- CARD11 (caspase recruitment domain family member 11)
- MYD88 (MYD88 innate immune signal transduction adaptor)

Set: PMC10505605__F1
Extranodal lymphoma: pathogenesis, diagnosis and treatment (Pathway Figure Optical Character Recognition, )
Study: PMC10505605
Link: https://pfocr.wikipathways.org/figures/PMC10505605__F1.html
